YD38
Homo sapiens, Harmonizome dataset CCLE Cell Line Gene Expression Profiles

cell line derived from upper_aerodigestive_tract (Cancer Cell Line Encyclopedia)

Set type: cell line
Association: gene-cell line associations by differential expression of gene across cell lines
Measurement: gene expression by microarray

High expression (198):
PIGU, GSS, AHCY, ITCH, DSN1, TEAD3, ACSS2, TRPC4AP, CPNE1, EDEM2, DLGAP4, C20orf144, EIF6, IL1A, DYNLRB1, CPLANE2, RBM39, PHF20, NCOA6, TNFSF18, NFS1, LMAN1L, LSMEM2, KRTAP2-4, PADI3,
SH2D5, ADIPOQ, JADE2, INSRR, CRYBG2, AAR2, OR1J4, RBMS2, LINC00208, RASGRF1, MYO1B, CFAP251, ANKUB1, CDK7, SOX15, DNM1P46, LPAR3, CSNK1A1, BMAL2, TRAV34, CALML6, ARTN, FPGS, TEX47, NCR2,
MFN2, MIR205, NOBOX, GPR21, TP53INP2, SLC38A2, CEP250, DTX2, LYPD4, LOC100505609, UPP1, SAXO1, CIMIP2B, OFCC1, CMTM1, MIR205HG, IL24, GNRH2, CCND2, CAB39, UQCC1, SH3RF2, GPR156, PPP2CA, CHRNG,
IQGAP3, DGKA, SPRR4, DKFZP434A062, GPR62, TCOF1, HBEGF, LOC100505870, ADGRF2P, RBPJL, FLII, HAPLN2, FBLIM1, SPRR2A, ARG2, OSBP2, NDRG3, SPIDR, NLRP1, LOC255654, LINC00301, MC3R, LOC286190, EFCAB5, IL36B,
PLK3, SAV1, IQCF3, MIR23AHG, DSCAM, CA5A, FGD6, SYT2, FAM221B, RNASE7, IL20RB, ATP4A, ADRA1B, XDH, CFLAR-AS1, DIAPH1, PPP1R3A, KIF14, IRF6, ERGIC3, BNC1, FHIP1A, IGLV4-3, CHRNB1, SERPINB2,
CST8, C8orf74, OR10A3, PDP1, RNF169, FBXL18, KRTAP4-6, STK3, MT4, SYTL3, DDIT4, NIBAN2, ADRB2, LAMC2, ADRB3, RPS6KA4, PWWP3B, FAM24A, ASB15, LINC00589, CYSLTR2, C1QC, LHCGR, SSH1, TOM1L2,
TOMM34, LOC100134368, C1RL-AS1, KCNJ1, PPFIA1, ESRRA, IL1B, DDX47, CLRN1-AS1, LOC100132735, TTC41P, YIPF1, ADAM8, TDRD5, ADRA1A, MROH6, RNF126P1, F3, CAMTA2, SLC22A13, SPMAP1, CAPN1, CEACAM4, OR12D3, MIR646HG,
PSMD5, TIPE1, TMCO5A, TJP2, PTGES2, ITGB4, MEAK7, C1orf74, HES2, PZP, HP1BP3, LDLR, TDRP, CEP55, ATG2A, GH2, ARHGEF19, TSPO2, KIF3B, CDH3, PIGL, PTTG1, MMP15

Low expression (124):
BRPF1, CRBN, ZNF680, POGLUT1, SIGLECL1, RAB40B, LOC93622, METTL25, SMARCE1, RPL23AP32, LAMTOR3, PIN4, JAGN1, REPIN1, SETMAR, GPR32, PLP1, ZNF830, RFX7, BRK1, UTP14C, ID2, GTF3A, KRT3, XAGE3,
ZNF148, KBTBD4, THUMPD3, RSL1D1, SEC13, MBLAC1, PI4KA, TIMM10B, TTC3, UXT, EFR3B, ELK1, RNASEH2C, EMC3, ZNF708, RNF25, SMDT1, SDR39U1, CYB5A, ALG9, CARD8, MTFR1L, SCGB2B2, NSF, COL23A1,
VGLL4, CYP1B1-AS1, IVD, PLEKHM3, RNASET2, NECAB1, PEX12, TADA3, FUNDC1, APOBEC3F, UBB, LOC285889, TOLLIP, ALG14, TRNT1, EXOC3, ZNHIT3, ATP7A, KRTAP3-2, OGG1, DCP1B, HDAC8, MOSPD3, PIAS2, SLC35A5,
RNF2, MAGEE2, RAI2, PCOLCE, TATDN2, ZNF420, ZNF468, CRELD1, PHYH, SYNRG, TMEM128, COMMD9, SIGLEC17P, ZNF14, ZNF136, KANSL1, DZIP3, KANSL1-AS1, RPS19BP1, LYZ, BBS1, GET1, CYP2R1, HHAT, FBXL20,
MTR, DSCR8, GPR146, ZNF83, ZNF573, NDUFB11, ZNF607, NCOA1, BPTF, PTRHD1, BTNL3, MFSD1, TUBA1A, POLR2J, TFPT, GSTZ1, MIX23, IFT38, ZNF32, CLP1, ZNF22-AS1, SIRAL1, CCDC90B, DDX49
